# fumarylacetoacetase activity

Organism: Homo sapiens
Source: Gene Ontology annotations
Aspect: molecular function
Evidence codes: IBA biological aspect of ancestor; IEA electronic annotation; ISS sequence or structural similarity; TAS traceable author statement

Catalysis of the reaction: 4-fumarylacetoacetate + H2O = acetoacetate + fumarate + H+.

Genes annotated directly (2):
- BTBD9 (BTB domain containing 9): enables, ISS
- FAH (fumarylacetoacetate hydrolase): enables, TAS PMID:1998338; IEA; IBA

Identifier: GO:0004334
Parent terms: is a hydrolase activity, acting on carbon-carbon bonds, in ketonic substances
